Gene set: MP:0001408 stereotypic behavior
Species: Mus musculus
Database: Enrichr library MGI Mammalian Phenotype 2017
Set type: genes associated with a phenotype

Genes (19):
Clcn3, KCNE1B, Kcnq1, Grid2, Mecp2, Dao, Nlgn3, Ush1c, Slc30a4, Npas3, Myo7a, Myo6, Mcoln3, Dst, Atp2b2, Slc18a2, Cyba, Brinp1, Cacng2
